Gene list: Pericyte Kidney Human
Species: Homo sapiens
Database: Enrichr library CellMarker 2024
Set type: marker genes of a cell type
Resource: http://bio-bigdata.hrbmu.edu.cn/CellMarker/

Genes (9):
- COL1A1 (collagen type I alpha 1 chain)
- COL3A1 (collagen type III alpha 1 chain)
- CSPG4 (chondroitin sulfate proteoglycan 4)
- KAT14 (lysine acetyltransferase 14)
- MEIS1 (Meis homeobox 1)
- MEIS2 (Meis homeobox 2)
- MYH11 (myosin heavy chain 11)
- SYNM (synemin)
- TAGLN (transgelin)
